Organism: Homo sapiens
Source: Harmonizome dataset NURSA Protein Complexes
Set type: protein complex
Association: protein-protein complex associations by identification of protein in complex recovered using IP-MS
Measurement: protein complex by immuno-precipitation followed by mass spectrometry

Genes (97):
- DDX17 (DEAD-box helicase 17)
- PARP1 (poly(ADP-ribose) polymerase 1)
- DSP (desmoplakin)
- DNM1L (dynamin 1L)
- EEF1A1 (eukaryotic translation elongation factor 1 alpha 1)
- WTAP (WT1 associated protein)
- ZBTB21 (zinc finger and BTB domain containing 21)
- PTBP1 (polypyrimidine tract binding protein 1)
- RLN2 (relaxin 2)
- PPP1R12A (protein phosphatase 1 regulatory subunit 12A)
- HNRNPM (heterogeneous nuclear ribonucleoprotein M)
- DDX39A (DExD-box helicase 39A)
- KLHL6 (kelch like family member 6)
- RUVBL1 (RuvB like AAA ATPase 1)
- DCD (dermcidin)
- NACC1 (nucleus accumbens associated 1)
- SHCBP1 (SHC binding and spindle associated 1)
- LOC100130283 (uncharacterized LOC100130283)
- GCN1 (GCN1 activator of EIF2AK4)
- SOX9 (SRY-box transcription factor 9)
- PCBP2 (poly(rC) binding protein 2)
- HSPB1 (heat shock protein family B (small) member 1)
- NUP98 (nucleoporin 98 and 96 precursor)
- PRDX1 (peroxiredoxin 1)
- YWHAG (tyrosine 3-monooxygenase/tryptophan 5-monooxygenase activation protein gamma)
- TUBB6 (tubulin beta 6 class V)
- PPP1CB (protein phosphatase 1 catalytic subunit beta)
- RPL11 (ribosomal protein L11)
- HCFC1 (host cell factor C1)
- TUBB (tubulin beta class I)
- RPS6KB2 (ribosomal protein S6 kinase B2)
- NNT (nicotinamide nucleotide transhydrogenase)
- HSPA8 (heat shock protein family A (Hsp70) member 8)
- SUGP1 (SURP and G-patch domain containing 1)
- YWHAE (tyrosine 3-monooxygenase/tryptophan 5-monooxygenase activation protein epsilon)
- RIPOR1 (RHO family interacting cell polarization regulator 1)
- SEPTIN2 (septin 2)
- PSMD14 (proteasome 26S subunit, non-ATPase 14)
- CCT8 (chaperonin containing TCP1 subunit 8)
- TUBA3E (tubulin alpha 3e)
- RACGAP1 (Rac GTPase activating protein 1)
- TRIM6-TRIM34 (TRIM6-TRIM34 readthrough)
- C1orf167 (chromosome 1 open reading frame 167)
- RFC5 (replication factor C subunit 5)
- RANGAP1 (Ran GTPase activating protein 1)
- YWHAB (tyrosine 3-monooxygenase/tryptophan 5-monooxygenase activation protein beta)
- ENO1 (enolase 1)
- HSPA2 (heat shock protein family A (Hsp70) member 2)
- TARDBP (TAR DNA binding protein)
- SAR1A (secretion associated Ras related GTPase 1A)
- DDX5 (DEAD-box helicase 5)
- SEPTIN10 (septin 10)
- PRPF19 (pre-mRNA processing factor 19)
- SEPTIN7 (septin 7)
- ZNF682 (zinc finger protein 682)
- FEM1B (fem-1 homolog B)
- TRIP13 (thyroid hormone receptor interactor 13)
- HSPA6 (heat shock protein family A (Hsp70) member 6)
- ACTG1 (actin gamma 1)
- HECTD3 (HECT domain E3 ubiquitin protein ligase 3)
- CCDC9 (coiled-coil domain containing 9)
- GTF2I (general transcription factor IIi)
- HSPA5 (heat shock protein family A (Hsp70) member 5)
- SEPTIN8 (septin 8)
- DNM2 (dynamin 2)
- SEPTIN9 (septin 9)
- MYCBPAP (MYCBP associated protein)
- ZMAT2 (zinc finger matrin-type 2)
- HDAC1 (histone deacetylase 1)
- KIF23 (kinesin family member 23)
- RIF1 (replication timing regulatory factor 1)
- DAGLA (diacylglycerol lipase alpha)
- PCBP1 (poly(rC) binding protein 1)
- TCOF1 (treacle ribosome biogenesis factor 1)
- HSPA1B (heat shock protein family A (Hsp70) member 1B)
- MICALL2 (MICAL like 2)
- MATR3 (matrin 3)
- INTS13 (integrator complex subunit 13)
- FSCN2 (fascin actin-bundling protein 2, retinal)
- NUMA1 (nuclear mitotic apparatus protein 1)
- SLC67A2 (solute carrier family 67 member 2)
- TUBB4B (tubulin beta 4B class IVb)
- CAD (carbamoyl-phosphate synthetase 2, aspartate transcarbamylase, and dihydroorotase)
- SEPTIN6 (septin 6)
- GATAD2B (GATA zinc finger domain containing 2B)
- EPM2AIP1 (EPM2A interacting protein 1)
- RAB33B (RAB33B, member RAS oncogene family)
- TOP2A (DNA topoisomerase II alpha)
- LMNA (lamin A/C)
- HSP90AA1 (heat shock protein 90 alpha family class A member 1)
- HSP90AB1 (heat shock protein 90 alpha family class B member 1)
- SFN (stratifin)
- MPHOSPH9 (M-phase phosphoprotein 9)
- TUBB2A (tubulin beta 2A class IIa)
- KIF2C (kinesin family member 2C)
- DGCR8 (DGCR8 microprocessor complex subunit)
- CDC25C (cell division cycle 25C)

Gene set: BL1806 (MTA1)
